microRNA set: phosphatidylinositol-3,4,5-trisphosphate binding (GO:0005547)
Species: Homo sapiens
Database: miEAA, GO Annotations indirect mature

microRNAs (675):
hsa-let-7a-2-3p, hsa-let-7a-3p, hsa-let-7a-5p, hsa-let-7b-3p, hsa-let-7b-5p, hsa-let-7c-3p, hsa-let-7e-5p, hsa-let-7f-1-3p, hsa-let-7f-2-3p, hsa-let-7f-5p, hsa-let-7g-3p, hsa-let-7g-5p, hsa-miR-1-3p, hsa-miR-100-5p, hsa-miR-101-3p, hsa-miR-103a-3p, hsa-miR-105-5p, hsa-miR-106a-5p, hsa-miR-106b-5p, hsa-miR-107, hsa-miR-10a-5p, hsa-miR-10b-5p, hsa-miR-1183, hsa-miR-1184, hsa-miR-1185-1-3p,
hsa-miR-1185-2-3p, hsa-miR-1205, hsa-miR-122-5p, hsa-miR-1224-3p, hsa-miR-1226-5p, hsa-miR-1227-3p, hsa-miR-124-3p, hsa-miR-1245a, hsa-miR-1247-3p, hsa-miR-1253, hsa-miR-1255b-2-3p, hsa-miR-1256, hsa-miR-125a-3p, hsa-miR-125a-5p, hsa-miR-125b-5p, hsa-miR-126-3p, hsa-miR-1261, hsa-miR-1270, hsa-miR-1273h-3p, hsa-miR-1273h-5p, hsa-miR-1275, hsa-miR-128-3p, hsa-miR-1281, hsa-miR-1289, hsa-miR-129-5p,
hsa-miR-1292-3p, hsa-miR-1296-3p, hsa-miR-1304-3p, hsa-miR-1305, hsa-miR-1307-3p, hsa-miR-130a-3p, hsa-miR-130b-3p, hsa-miR-1323, hsa-miR-1324, hsa-miR-133a-5p, hsa-miR-133b, hsa-miR-1343-3p, hsa-miR-136-3p, hsa-miR-138-5p, hsa-miR-139-3p, hsa-miR-140-3p, hsa-miR-141-3p, hsa-miR-141-5p, hsa-miR-143-3p, hsa-miR-143-5p, hsa-miR-144-3p, hsa-miR-145-3p, hsa-miR-145-5p, hsa-miR-149-3p, hsa-miR-149-5p,
hsa-miR-150-5p, hsa-miR-155-5p, hsa-miR-15a-5p, hsa-miR-15b-5p, hsa-miR-16-5p, hsa-miR-17-3p, hsa-miR-17-5p, hsa-miR-1827, hsa-miR-183-5p, hsa-miR-184, hsa-miR-185-3p, hsa-miR-185-5p, hsa-miR-186-3p, hsa-miR-186-5p, hsa-miR-188-5p, hsa-miR-18a-3p, hsa-miR-1910-3p, hsa-miR-1915-3p, hsa-miR-1915-5p, hsa-miR-192-3p, hsa-miR-192-5p, hsa-miR-193b-3p, hsa-miR-194-3p, hsa-miR-195-5p, hsa-miR-196b-5p,
hsa-miR-1976, hsa-miR-199a-3p, hsa-miR-19a-3p, hsa-miR-19a-5p, hsa-miR-19b-1-5p, hsa-miR-19b-2-5p, hsa-miR-19b-3p, hsa-miR-200a-3p, hsa-miR-200b-3p, hsa-miR-203a-5p, hsa-miR-204-5p, hsa-miR-205-3p, hsa-miR-2053, hsa-miR-206, hsa-miR-208a-3p, hsa-miR-208a-5p, hsa-miR-208b-3p, hsa-miR-208b-5p, hsa-miR-20a-5p, hsa-miR-20b-5p, hsa-miR-21-5p, hsa-miR-210-3p, hsa-miR-211-3p, hsa-miR-211-5p, hsa-miR-215-3p,
hsa-miR-215-5p, hsa-miR-218-1-3p, hsa-miR-218-5p, hsa-miR-22-3p, hsa-miR-221-3p, hsa-miR-222-3p, hsa-miR-224-5p, hsa-miR-2276-3p, hsa-miR-2278, hsa-miR-23a-3p, hsa-miR-24-1-5p, hsa-miR-24-2-5p, hsa-miR-24-3p, hsa-miR-2681-5p, hsa-miR-2682-5p, hsa-miR-26a-5p, hsa-miR-26b-5p, hsa-miR-27a-3p, hsa-miR-27a-5p, hsa-miR-27b-3p, hsa-miR-2861, hsa-miR-298, hsa-miR-300, hsa-miR-301a-3p, hsa-miR-301b-3p,
hsa-miR-302a-3p, hsa-miR-302b-3p, hsa-miR-302c-3p, hsa-miR-302c-5p, hsa-miR-302d-3p, hsa-miR-302e, hsa-miR-3065-5p, hsa-miR-3074-3p, hsa-miR-30a-5p, hsa-miR-30b-3p, hsa-miR-30b-5p, hsa-miR-30c-1-3p, hsa-miR-30c-2-3p, hsa-miR-30d-5p, hsa-miR-31-3p, hsa-miR-3116, hsa-miR-3119, hsa-miR-3135b, hsa-miR-3137, hsa-miR-3144-3p, hsa-miR-3153, hsa-miR-3154, hsa-miR-3155a, hsa-miR-3155b, hsa-miR-3157-3p,
hsa-miR-3158-5p, hsa-miR-3166, hsa-miR-3174, hsa-miR-3179, hsa-miR-3180-5p, hsa-miR-3185, hsa-miR-3190-5p, hsa-miR-3191-5p, hsa-miR-3194-3p, hsa-miR-3198, hsa-miR-3199, hsa-miR-3201, hsa-miR-320a-3p, hsa-miR-323b-5p, hsa-miR-324-3p, hsa-miR-326, hsa-miR-328-5p, hsa-miR-329-3p, hsa-miR-330-3p, hsa-miR-330-5p, hsa-miR-335-3p, hsa-miR-335-5p, hsa-miR-338-5p, hsa-miR-339-5p, hsa-miR-340-3p,
hsa-miR-340-5p, hsa-miR-345-5p, hsa-miR-346, hsa-miR-34a-5p, hsa-miR-34b-5p, hsa-miR-34c-3p, hsa-miR-34c-5p, hsa-miR-3529-3p, hsa-miR-3606-3p, hsa-miR-361-3p, hsa-miR-3613-3p, hsa-miR-3613-5p, hsa-miR-3614-5p, hsa-miR-3616-3p, hsa-miR-3616-5p, hsa-miR-3617-5p, hsa-miR-3619-3p, hsa-miR-362-3p, hsa-miR-3622a-3p, hsa-miR-3622a-5p, hsa-miR-3622b-3p, hsa-miR-363-3p, hsa-miR-3646, hsa-miR-3650, hsa-miR-3651,
hsa-miR-3652, hsa-miR-3657, hsa-miR-3658, hsa-miR-365a-3p, hsa-miR-365a-5p, hsa-miR-365b-3p, hsa-miR-365b-5p, hsa-miR-3662, hsa-miR-3663-5p, hsa-miR-3666, hsa-miR-3667-5p, hsa-miR-3675-3p, hsa-miR-3680-3p, hsa-miR-3682-5p, hsa-miR-3688-5p, hsa-miR-3689a-3p, hsa-miR-3689b-3p, hsa-miR-3689c, hsa-miR-3689d, hsa-miR-371a-5p, hsa-miR-371b-5p, hsa-miR-372-3p, hsa-miR-372-5p, hsa-miR-373-3p, hsa-miR-373-5p,
hsa-miR-374b-5p, hsa-miR-375-3p, hsa-miR-376a-3p, hsa-miR-377-3p, hsa-miR-378a-3p, hsa-miR-378a-5p, hsa-miR-378b, hsa-miR-378c, hsa-miR-378d, hsa-miR-378e, hsa-miR-378f, hsa-miR-378h, hsa-miR-378i, hsa-miR-381-3p, hsa-miR-382-3p, hsa-miR-383-3p, hsa-miR-3910, hsa-miR-3926, hsa-miR-3929, hsa-miR-3934-5p, hsa-miR-3941, hsa-miR-409-3p, hsa-miR-410-5p, hsa-miR-421, hsa-miR-422a,
hsa-miR-424-5p, hsa-miR-425-5p, hsa-miR-4256, hsa-miR-4267, hsa-miR-4269, hsa-miR-4270, hsa-miR-4271, hsa-miR-4272, hsa-miR-4279, hsa-miR-4282, hsa-miR-4284, hsa-miR-4287, hsa-miR-4290, hsa-miR-4294, hsa-miR-4295, hsa-miR-4299, hsa-miR-4303, hsa-miR-4309, hsa-miR-431-5p, hsa-miR-4310, hsa-miR-432-3p, hsa-miR-432-5p, hsa-miR-4323, hsa-miR-4326, hsa-miR-4328,
hsa-miR-4423-3p, hsa-miR-4430, hsa-miR-4438, hsa-miR-4441, hsa-miR-4446-5p, hsa-miR-4447, hsa-miR-4468, hsa-miR-4472, hsa-miR-4474-5p, hsa-miR-4475, hsa-miR-4477b, hsa-miR-4478, hsa-miR-4482-3p, hsa-miR-4485-5p, hsa-miR-4489, hsa-miR-449a, hsa-miR-449b-3p, hsa-miR-449b-5p, hsa-miR-449c-5p, hsa-miR-4503, hsa-miR-450b-5p, hsa-miR-4512, hsa-miR-451a, hsa-miR-451b, hsa-miR-4524a-3p,
hsa-miR-4525, hsa-miR-4531, hsa-miR-4534, hsa-miR-454-3p, hsa-miR-4638-3p, hsa-miR-4638-5p, hsa-miR-4641, hsa-miR-4649-3p, hsa-miR-4659a-3p, hsa-miR-4659b-3p, hsa-miR-4662a-5p, hsa-miR-4663, hsa-miR-4665-5p, hsa-miR-4666a-3p, hsa-miR-4666b, hsa-miR-4667-3p, hsa-miR-4668-5p, hsa-miR-4669, hsa-miR-4676-5p, hsa-miR-4679, hsa-miR-4682, hsa-miR-4684-5p, hsa-miR-4687-3p, hsa-miR-4688, hsa-miR-4689,
hsa-miR-4691-5p, hsa-miR-4694-3p, hsa-miR-4695-3p, hsa-miR-4696, hsa-miR-4698, hsa-miR-4699-3p, hsa-miR-4703-3p, hsa-miR-4703-5p, hsa-miR-4715-3p, hsa-miR-4721, hsa-miR-4722-3p, hsa-miR-4723-5p, hsa-miR-4724-3p, hsa-miR-4725-3p, hsa-miR-4726-3p, hsa-miR-4728-3p, hsa-miR-4728-5p, hsa-miR-4731-3p, hsa-miR-4731-5p, hsa-miR-4742-3p, hsa-miR-4755-5p, hsa-miR-4757-3p, hsa-miR-4761-3p, hsa-miR-4762-3p, hsa-miR-4771,
hsa-miR-4772-3p, hsa-miR-4775, hsa-miR-4776-5p, hsa-miR-4786-5p, hsa-miR-4787-5p, hsa-miR-4789-3p, hsa-miR-4789-5p, hsa-miR-4791, hsa-miR-4795-5p, hsa-miR-4797-5p, hsa-miR-4799-5p, hsa-miR-4801, hsa-miR-483-3p, hsa-miR-484, hsa-miR-485-3p, hsa-miR-485-5p, hsa-miR-486-3p, hsa-miR-488-5p, hsa-miR-493-5p, hsa-miR-494-3p, hsa-miR-494-5p, hsa-miR-495-3p, hsa-miR-496, hsa-miR-497-5p, hsa-miR-498-5p,
hsa-miR-499a-5p, hsa-miR-5001-3p, hsa-miR-5004-3p, hsa-miR-5006-3p, hsa-miR-5007-5p, hsa-miR-500a-5p, hsa-miR-500b-3p, hsa-miR-501-3p, hsa-miR-5010-5p, hsa-miR-5011-3p, hsa-miR-502-3p, hsa-miR-504-3p, hsa-miR-506-3p, hsa-miR-506-5p, hsa-miR-507, hsa-miR-5089-5p, hsa-miR-5093, hsa-miR-512-3p, hsa-miR-512-5p, hsa-miR-513a-3p, hsa-miR-513c-3p, hsa-miR-513c-5p, hsa-miR-514b-5p, hsa-miR-5186, hsa-miR-518a-5p,
hsa-miR-518c-5p, hsa-miR-5193, hsa-miR-5195-3p, hsa-miR-519a-3p, hsa-miR-519b-3p, hsa-miR-519c-3p, hsa-miR-519d-3p, hsa-miR-520a-3p, hsa-miR-520a-5p, hsa-miR-520b-3p, hsa-miR-520c-3p, hsa-miR-520d-3p, hsa-miR-520d-5p, hsa-miR-520e-3p, hsa-miR-520f-5p, hsa-miR-520g-3p, hsa-miR-520h, hsa-miR-524-5p, hsa-miR-525-5p, hsa-miR-526b-3p, hsa-miR-526b-5p, hsa-miR-527, hsa-miR-541-5p, hsa-miR-542-3p, hsa-miR-544a,
hsa-miR-545-3p, hsa-miR-548a-3p, hsa-miR-548ae-3p, hsa-miR-548ah-3p, hsa-miR-548aj-3p, hsa-miR-548am-3p, hsa-miR-548an, hsa-miR-548ao-3p, hsa-miR-548aq-3p, hsa-miR-548ar-3p, hsa-miR-548au-3p, hsa-miR-548az-3p, hsa-miR-548c-3p, hsa-miR-548e-3p, hsa-miR-548e-5p, hsa-miR-548f-3p, hsa-miR-548j-3p, hsa-miR-548o-3p, hsa-miR-548s, hsa-miR-548x-3p, hsa-miR-549a-3p, hsa-miR-552-5p, hsa-miR-556-5p, hsa-miR-557, hsa-miR-5571-5p,
hsa-miR-5582-3p, hsa-miR-5584-5p, hsa-miR-5589-3p, hsa-miR-5589-5p, hsa-miR-561-3p, hsa-miR-564, hsa-miR-5680, hsa-miR-5681a, hsa-miR-5683, hsa-miR-5688, hsa-miR-5691, hsa-miR-5692a, hsa-miR-5693, hsa-miR-5698, hsa-miR-5702, hsa-miR-573, hsa-miR-575, hsa-miR-576-3p, hsa-miR-582-5p, hsa-miR-590-3p, hsa-miR-591, hsa-miR-595, hsa-miR-598-3p, hsa-miR-603, hsa-miR-6071,
hsa-miR-6074, hsa-miR-6079, hsa-miR-6131, hsa-miR-6134, hsa-miR-615-3p, hsa-miR-616-5p, hsa-miR-619-5p, hsa-miR-620, hsa-miR-623, hsa-miR-625-3p, hsa-miR-625-5p, hsa-miR-627-3p, hsa-miR-627-5p, hsa-miR-629-5p, hsa-miR-633, hsa-miR-637, hsa-miR-640, hsa-miR-641, hsa-miR-647, hsa-miR-648, hsa-miR-6499-3p, hsa-miR-6500-3p, hsa-miR-6501-3p, hsa-miR-6502-3p, hsa-miR-6503-3p,
hsa-miR-6504-3p, hsa-miR-6506-5p, hsa-miR-6507-5p, hsa-miR-651-3p, hsa-miR-6511a-5p, hsa-miR-6512-3p, hsa-miR-6513-3p, hsa-miR-6514-5p, hsa-miR-654-3p, hsa-miR-660-3p, hsa-miR-661, hsa-miR-664a-3p, hsa-miR-665, hsa-miR-671-5p, hsa-miR-6720-5p, hsa-miR-6727-3p, hsa-miR-6727-5p, hsa-miR-6730-3p, hsa-miR-6733-5p, hsa-miR-6734-5p, hsa-miR-6736-3p, hsa-miR-6738-3p, hsa-miR-6739-5p, hsa-miR-6741-3p, hsa-miR-6742-3p,
hsa-miR-6743-5p, hsa-miR-6747-3p, hsa-miR-6749-3p, hsa-miR-6754-5p, hsa-miR-6757-3p, hsa-miR-6762-5p, hsa-miR-6764-3p, hsa-miR-6764-5p, hsa-miR-6765-3p, hsa-miR-6771-3p, hsa-miR-6773-3p, hsa-miR-6777-3p, hsa-miR-6778-3p, hsa-miR-6779-5p, hsa-miR-6780a-5p, hsa-miR-6780b-3p, hsa-miR-6780b-5p, hsa-miR-6783-3p, hsa-miR-6785-5p, hsa-miR-6787-3p, hsa-miR-6788-5p, hsa-miR-6790-3p, hsa-miR-6791-3p, hsa-miR-6792-3p, hsa-miR-6792-5p,
hsa-miR-6795-3p, hsa-miR-6795-5p, hsa-miR-6796-3p, hsa-miR-6799-5p, hsa-miR-6805-3p, hsa-miR-6807-5p, hsa-miR-6808-5p, hsa-miR-6815-5p, hsa-miR-6817-3p, hsa-miR-6821-3p, hsa-miR-6824-3p, hsa-miR-6826-3p, hsa-miR-6827-3p, hsa-miR-6828-3p, hsa-miR-6828-5p, hsa-miR-6829-3p, hsa-miR-6834-5p, hsa-miR-6836-3p, hsa-miR-6838-5p, hsa-miR-6839-3p, hsa-miR-6840-3p, hsa-miR-6842-3p, hsa-miR-6843-3p, hsa-miR-6845-5p, hsa-miR-6847-3p,
hsa-miR-6848-3p, hsa-miR-6849-3p, hsa-miR-6851-5p, hsa-miR-6852-5p, hsa-miR-6858-3p, hsa-miR-6865-5p, hsa-miR-6866-3p, hsa-miR-6867-5p, hsa-miR-6870-5p, hsa-miR-6873-3p, hsa-miR-6875-3p, hsa-miR-6879-3p, hsa-miR-6883-3p, hsa-miR-6883-5p, hsa-miR-6884-5p, hsa-miR-6885-5p, hsa-miR-6886-3p, hsa-miR-6887-3p, hsa-miR-6887-5p, hsa-miR-6890-3p, hsa-miR-6893-5p, hsa-miR-7-5p, hsa-miR-708-5p, hsa-miR-7106-5p, hsa-miR-7108-3p,
hsa-miR-7109-5p, hsa-miR-7110-3p, hsa-miR-7111-5p, hsa-miR-7151-3p, hsa-miR-7153-3p, hsa-miR-7157-5p, hsa-miR-7158-5p, hsa-miR-7159-3p, hsa-miR-7160-5p, hsa-miR-744-5p, hsa-miR-758-5p, hsa-miR-764, hsa-miR-766-3p, hsa-miR-767-3p, hsa-miR-769-3p, hsa-miR-7850-5p, hsa-miR-7852-3p, hsa-miR-7856-5p, hsa-miR-7974, hsa-miR-7977, hsa-miR-8052, hsa-miR-8057, hsa-miR-8062, hsa-miR-8068, hsa-miR-8070,
hsa-miR-8079, hsa-miR-8081, hsa-miR-8082, hsa-miR-8084, hsa-miR-8485, hsa-miR-874-3p, hsa-miR-877-3p, hsa-miR-887-5p, hsa-miR-891a-3p, hsa-miR-892a, hsa-miR-921, hsa-miR-924, hsa-miR-92a-1-5p, hsa-miR-92a-2-5p, hsa-miR-92a-3p, hsa-miR-93-3p, hsa-miR-93-5p, hsa-miR-937-5p, hsa-miR-938, hsa-miR-939-3p, hsa-miR-940, hsa-miR-943, hsa-miR-9500, hsa-miR-98-3p, hsa-miR-99a-5p
